Organism: Mus musculus
Source: MSigDB 2026.2.Mm, Mammalian Phenotype Ontology

Members (14):
Bmp5, Clcn7, Ddx10, Duox2, Esr1, Ghr, Lrp5, Ppib, Siglec15, Sost, Thra, Tnfsf11, Zbtb40, Zfp467

Gene list: MP_ABNORMAL_AREAL_BONE_MINERAL_DENSITY
anomaly of the mineral mass per unit area of bone, the hard, rigid form of connective tissue constituting most of the skeleton of vertebrates and composed chiefly of calcium salts; expressed as the amount of mineral per area cm^2 of bone (usually in g/cm^2), with results generated from Dual-energy X-ray absorptiometry (DXA or DEXA) tests
Exact source: MP:0013614
